Disease: combined oxidative phosphorylation deficiency 47
Species: Homo sapiens
Database: Alliance of Genome Resources disease annotations
Description: A combined oxidative phosphorylation deficiency that has material basis in homozygous or compound heterozygous mutation in the MRPS28 gene on chromosome 8q21.13.
Identifier: DOID:0112114
Synonyms: COXPD47
Parent terms: is a autosomal recessive disease; is a combined oxidative phosphorylation deficiency
Evidence codes: IAGP association of genotype and phenotype

Associated genes (1):
- MRPS28 (mitochondrial ribosomal protein S28): implicated, IAGP
